studies
Homo sapiens, Harmonizome dataset GeneRIF Biological Term Annotations

Set type: biological term
Association: gene-biological term associations from literature-supported statements describing functions of genes
Measurement: association by literature curation

Genes (2617):
A2M, AAAS, AADAT, ABCA1, ABCA4, ABCA7, ABCB1, ABCB11, ABCB6, ABCC11, ABCC2, ABCC4, ABCC6, ABCC8, ABCC9, ABCE1, ABCG1, ABCG2, ABCG5, ABL1, ACAD9, ACADM, ACAT1, ACD, ACE,
ACE2, ACKR1, ACKR3, ACO1, ACP3, ACP5, ACP6, ACSL4, ACTB, ACTR8, ACVR1C, ACVRL1, ACYP2, ADA, ADAM10, ADAM12, ADAMTS13, ADAMTS16, ADAMTS18, ADAMTS2, ADAMTS6, ADAR, ADD1, ADGRA1, ADGRL3,
ADGRV1, ADH1B, ADH1C, ADH4, ADIG, ADIPOQ, ADIPOR1, ADIPOR2, ADM, ADORA1, ADORA2A, ADORA2B, ADORA3, ADRA1A, ADRA1B, ADRA1D, ADRA2A, ADRA2C, ADRB1, ADRB2, ADRB3, AFG3L2, AFP, AGER, AGRP,
AGT, AGTR1, AHR, AHSG, AHSP, AICDA, AIFM1, AIM2, AIP, AIRE, AK1, AKAP10, AKAP5, AKAP7, AKR1B1, AKR1C1, AKR1C4, AKR1D1, AKT1, AKT2, AKT3, ALAD, ALB, ALDH1B1, ALDH1L1,
ALDH2, ALDH5A1, ALK, ALOX12B, ALOX15, ALOX5, ALOX5AP, ALPL, AMD1, AMHR2, AMPD1, AMY2A, ANAPC1, ANAPC11, ANAPC4, ANAPC5, ANAPC7, ANG, ANGPT1, ANGPT2, ANGPTL4, ANK1, ANKK1, ANKRD26, ANO1,
ANOS1, ANTXR1, ANXA2, ANXA5, AP1AR, AP3D1, APAF1, APC, APCS, APEH, APEX1, APLN, APOA1, APOA2, APOA4, APOA5, APOB, APOBEC1, APOBEC2, APOBEC3A, APOBEC3B, APOBEC3C, APOBEC3F, APOBEC3G, APOBEC4,
APOC1, APOC3, APOE, APP, APPL1, APTX, AQP2, AQP9, AR, AREG, ARF1, ARF6, ARG2, ARHGAP35, ARHGEF15, ARHGEF2, ARHGEF28, ARID5B, ARMC5, ARMS2, ARNT, ARRB2, ARSA, ARSB, ARTN,
ASF1A, ASF1B, ASIC1, ASIC3, ASL, ASPA, ASPM, ASS1, ASXL1, ATAD5, ATF2, ATF3, ATF5, ATF6, ATF7IP, ATG10, ATG13, ATG16L1, ATM, ATOX1, ATP13A2, ATP1A1, ATP1A2, ATP1B1, ATP2A1,
ATP2A2, ATP5F1A, ATP5F1B, ATP5F1C, ATP6AP2, ATP6V0A2, ATP6V0B, ATP6V0E1, ATP6V1E1, ATP7B, ATR, ATRX, ATXN1, AURKA, AURKB, AVP, AVPR1A, AXL, AZF1, AZGP1, B2M, B3GNT1, BACE1, BAG1, BAG2,
BAG3, BAK1, BAP1, BARD1, BAX, BBC3, BBS2, BCAM, BCAR1, BCAT2, BCL11A, BCL2, BCL2L1, BCL2L12, BCL6, BCR, BDKRB1, BDKRB2, BDNF, BECN1, BEST1, BGN, BIN1, BIRC3, BIRC5,
BLK, BLM, BLOC1S1, BMAL1, BMI1, BMP15, BMP2, BMP4, BMP7, BNC2, BOK, BPI, BRAF, BRAP, BRCA1, BRCA2, BRD2, BRD4, BRINP3, BRIP1, BSG, BST1, BST2, BTG3, BTN3A1,
BTRC, C1QBP, C2, C3, C3AR1, C4A, C4B, C4BPA, C4BPB, C5, C5AR2, C7, C9, C9orf72, CA2, CA6, CA9, CABP1, CACNA1A, CACNA1B, CACNA1C, CACNB4, CALCA, CALM1, CAMK2D,
CAMKK2, CAP1, CAPN10, CAPN3, CARD11, CARD8, CARD9, CASP1, CASP2, CASP3, CASP8, CASP9, CASQ2, CASR, CAT, CATSPER1, CAV1, CAV3, CBFB, CBL, CBS, CBX5, CCDC26, CCDC88A, CCHCR1,
CCK, CCKAR, CCL2, CCL23, CCL28, CCL3L1, CCL4L2, CCL5, CCN2, CCN5, CCNC, CCND1, CCNE1, CCR6, CCR7, CCR9, CD14, CD163, CD19, CD1D, CD2, CD209, CD22, CD226, CD24,
CD244, CD274, CD28, CD300A, CD33, CD34, CD36, CD38, CD4, CD40, CD40LG, CD44, CD46, CD47, CD48, CD55, CD58, CD59, CD63, CD68, CD69, CD74, CD80, CD81, CD82,
CD86, CD8A, CD9, CDA, CDC14B, CDC25A, CDC42, CDC42SE1, CDH1, CDH11, CDH5, CDK1, CDK2, CDK4, CDK5R1, CDK5RAP2, CDK9, CDKAL1, CDKN1A, CDKN1B, CDKN2A, CDKN2B, CDKN2B-AS1, CDT1, CEACAM1,
CEACAM5, CEBPA, CEBPB, CENPA, CENPE, CENPI, CES1, CES3, CETP, CFAP91, CFAP92, CFB, CFH, CFHR1, CFL1, CFL2, CFLAR, CFP, CFTR, CGA, CGAS, CH25H, CHAT, CHD5, CHD7,
CHEK1, CHEK2, CHGA, CHI3L1, CHIA, CHIT1, CHKA, CHKB, CHN2, CHRFAM7A, CHRM3, CHRNA1, CHRNA5, CHRNA7, CHST6, CHUK, CIB1, CIITA, CISD1, CLCF1, CLCN1, CLCN2, CLCN4, CLCN5, CLDN1,
CLDN9, CLEC11A, CLEC16A, CLEC4M, CLN3, CLN6, CLOCK, CLU, CMTM5, CNA1, CNDP2, CNGA3, CNKSR1, CNR1, CNR2, CNTF, CNTFR, CNTN4, COL11A1, COL18A1, COL1A1, COL1A2, COL4A1, COL6A1, COL9A2,
COL9A3, COMMD1, COMP, COMT, COPS5, COTL1, COX4I1, CP, CPAP, CPB2, CPEB2, CPT1A, CPT1B, CPVL, CR1, CRAT, CREB1, CREB3L3, CREBBP, CRHR1, CRLF2, CROT, CRP, CRTAM, CRTC1,
CRTC2, CRY1, CRY2, CRYAA, CRYAB, CRYBB1, CRYGA, CRYGB, CRYGC, CRYGD, CSF1, CSF1R, CSF2, CSF2RA, CSK, CSNK1A1, CSNK1D, CSNK2A1, CSNK2B, CST3, CST6, CST8, CTBP1, CTCF, CTDP1,
CTH, CTLA4, CTNNA1, CTNNB1, CTNND2, CTPS1, CTSD, CTSH, CTSL, CTSW, CTTN, CUL1, CUL4A, CUL4B, CUL9, CUX1, CX3CL1, CX3CR1, CXADR, CXCL11, CXCL12, CXCL13, CXCL17, CXCL6, CXCL8,
CXCR1, CXCR2, CXCR3, CXCR4, CXCR5, CYCS, CYFIP2, CYGB, CYLD, CYP11A1, CYP11B1, CYP17A1, CYP19A1, CYP1A1, CYP1A2, CYP1B1, CYP21A1P, CYP21A2, CYP26B1, CYP27B1, CYP2A6, CYP2C19, CYP2C8, CYP2C9, CYP2D6,
CYP2E1, CYP2R1, CYP3A4, CYP3A5, CYP46A1, CYP51A1, CYP7A1, CYP7B1, CYP8B1, CYSLTR1, DAB2IP, DAG1, DAPK1, DAXX, DAZ1, DBH, DCDC2, DCLRE1C, DCPS, DCTN1, DDAH1, DDB1, DDB2, DDIT3, DDX11,
DDX21, DDX3X, DEFA3, DEFB4A, DEK, DES, DEXI, DGAT1, DGCR6, DGCR6L, DHCR7, DHDH, DHFR, DHH, DHODH, DHX32, DIAPH1, DIAPH3, DIO3, DISC1, DISP1, DKK1, DLD, DLG1, DLG3,
DLG5, DLK1, DLK2, DLL4, DLX2, DMD, DMPK, DMRT1, DNA2, DNAAF5, DNAH5, DNAH7, DNAJB1, DNAL1, DNASE1, DNER, DNM1L, DNMT1, DNMT3A, DNMT3L, DOCK9, DOK1, DOK4, DOT1L, DPAGT1,
DPP4, DPP6, DRAM1, DRD1, DRD2, DRD3, DRD4, DRD5, DSC2, DSG2, DSP, DSPP, DSTN, DTL, DTNBP1, DUSP5, DUSP6, DUSP9, DVL1P1, DYNC1H1, DYRK1B, DYSF, E2F1, E2F3, EARS2,
EBF1, ECD, EDN1, EDN2, EDN3, EDNRA, EDNRB, EEF1A2, EFNA2, EFTUD2, EGF, EGFL7, EGFR, EGLN1, EGLN3, EGR1, EGR2, EHMT1, EHMT2, EIF2AK2, EIF2AK3, EIF3A, EIF4A1, EIF4A2, EIF4B,
EIF4E, EIF4EBP1, EIF4H, ELANE, ELAVL1, ELF4, ELF5, ELL, ELN, ELOVL6, EMX2, EN2, ENAH, ENG, ENO1, ENO2, ENPP1, ENPP2, ENPP4, ENTPD1, EP300, EPAS1, EPB41, EPB41L3, EPCAM,
EPHA10, EPHA2, EPHX1, EPM2A, EPO, EPOR, ERAS, ERBB2, ERBB3, ERBB4, ERCC1, ERCC2, ERCC4, ERCC8, ERG, ERN1, ERN2, ERP27, ESCO2, ESR1, ESR2, ESRRG, ETFA, ETM2, ETS1,
ETS2, ETV1, ETV6, EVC2, EXO1, EYA2, EYA3, EZH2, EZR, F10, F11, F11R, F12, F13A1, F2, F2RL1, F3, F5, F7, F8, F9, FAAH, FABP1, FABP2, FABP3,
FABP5, FABP7, FADD, FADS1, FADS2, FAF1, FAM3B, FANCD2, FANCI, FAP, FAS, FASN, FAT1, FBLN5, FBN1, FBXO4, FCER1A, FCER1G, FCGR2A, FCGR2B, FCGR3B, FCGRT, FCN1, FCN2, FCRL3,
FCRLA, FDFT1, FEN1, FERMT3, FEZ1, FFAR2, FGA, FGB, FGD5, FGF1, FGF2, FGF23, FGF8, FGFR1, FGFR2, FGFR3, FGFR4, FGG, FHIT, FKBP1A, FKBP1B, FKBP5, FLCN, FLG, FLNA,
FLNC, FLOT2, FLT1, FLT3, FLT4, FMO1, FMO3, FMR1, FN1, FN3KRP, FOLH1, FOLR1, FOS, FOXA2, FOXC2, FOXD3, FOXE1, FOXG1, FOXL2, FOXO1, FOXO3, FOXO4, FOXO6, FOXP1, FOXP3,
FPGS, FRAS1, FSHMD1A, FSHR, FTL, FTMT, FTO, FUS, FUT2, FUT4, FXN, FZD4, FZD5, G3BP1, G6PC1, G6PC2, G6PC3, G6PD, GAA, GAB2, GABRA1, GABRA2, GABRA6, GABRD, GABRE,
GABRG2, GABRQ, GACAT2, GAD1, GAD2, GADD45A, GADD45B, GAK, GAL, GALK2, GALNT12, GALNT14, GALNT2, GALR1, GALR2, GALR3, GAPDH, GART, GAS2, GATA1, GATA4, GATB, GATC, GC, GCDH,
GCG, GCH1, GCHFR, GCK, GCKR, GCLM, GCM1, GDAP1, GDF15, GDF5, GDF6, GDF7, GDF9, GDNF, GFAP, GFER, GFI1, GFI1B, GGCT, GGH, GH1, GH2, GHR, GHRH, GHRL,
GHSR, GINS3, GIP, GJA1, GJA3, GJB1, GJB2, GJC1, GLA, GLCE, GLG1, GLI2, GLP2R, GLRX, GLRX2, GNA13, GNAQ, GNAS, GNB3, GNE, GNL3, GNMT, GNRHR, GOLM1, GOLPH3,
GOSR2, GP1BA, GP1BB, GP5, GP6, GP9, GPBAR1, GPC5, GPER1, GPNMB, GPR119, GPR34, GPR55, GPRASP1, GPSM2, GPX1, GPX2, GPX4, GRB10, GRB14, GRB7, GRIA1, GRIA2, GRID1, GRIK2,
GRK2, GRK5, GRM1, GRN, GSK3A, GSK3B, GSN, GSR, GSTA1, GSTM1, GSTO1, GSTP1, GSTT1, GSTZ1, GTF2F1, GTF2F2, GUCY2D, GUSB, GZMB, H2AX, H2BC21, H3-3A, H3-4, HAMP, HAVCR1,
HAVCR2, HAX1, HBA1, HBA2, HBB, HBD, HBE1, HBEGF, HBP1, HBS1L, HCAR2, HCCAT5, HCFC1, HCHOLA4, HCN1, HCRT, HCRTR1, HDAC1, HDAC2, HDAC3, HDAC4, HDAC6, HDAC8, HDC, HDLBP,
HES1, HESX1, HEXB, HEXD, HFE, HGF, HHEX, HIF1A, HIRA, HLA-A, HLA-B, HLA-C, HLA-DPB1, HLA-DQA1, HLA-DQB1, HLA-DRA, HLA-DRB1, HLA-E, HLA-G, HLX, HMGA1, HMGA2, HMGB1, HMGCR, HMGN1,
HMGN2, HMOX1, HNF1B, HNF4A, HNMT, HNRNPA1, HNRNPC, HNRNPK, HNRNPL, HOTAIR, HOXA10, HOXA4, HOXA5, HOXA9, HOXB13, HOXB4, HOXC6, HPGD, HPRT1, HPS6, HPSE, HPSE2, HPX, HRAS, HRH3,
HSD11B1, HSD11B2, HSD17B1, HSFY1, HSP90AA1, HSPA1A, HSPA2, HSPA4, HSPA5, HSPA8, HSPA9, HSPB1, HSPB2, HSPG2, HSPH1, HTATIP2, HTR1A, HTR1B, HTR2A, HTR2C, HTR6, HTRA1, HTRA2, HTT, HUWE1,
IAPP, IBSP, ICAM1, ICMT, ID1, IDE, IDH1, IDH2, IDO1, IDS, IDUA, IER5, IFI16, IFI30, IFIH1, IFITM3, IFNA1, IFNA2, IFNB1, IFNG, IFNL3, IFNW1, IGF1, IGF1R, IGF2,
IGF2BP1, IGF2BP2, IGF2BP3, IGF2R, IGFBP2, IGFBP3, IGFBP6, IGH, IGHMBP2, IHH, IKBKB, IL10, IL11, IL12B, IL12RB2, IL13, IL15, IL17A, IL17F, IL18, IL1A, IL1B, IL1RAP, IL1RAPL2, IL1RN,
IL2, IL21, IL21R, IL22, IL22RA2, IL23A, IL2RA, IL32, IL37, IL4, IL4R, IL6, IL6R, IL7R, IL9, ILK, IMP3, IMPDH1, IMPDH2, INHA, INHBA, INPP5D, INPPL1, INS, INSC,
INSIG1, INSIG2, INSR, IQGAP1, IRAK1, IRAK1BP1, IRAK4, IRF3, IRF4, IRF5, IRF6, IRF8, IRS1, ISG15, ITGA2, ITGA2B, ITGA3, ITGA4, ITGA6, ITGAE, ITGAL, ITGAM, ITGAV, ITGB1, ITGB2,
ITGB3, ITGB4, ITGB5, ITGB7, ITK, ITLN1, ITLN2, ITPA, ITPKC, ITPR1, ITPR2, ITPR3, JAK1, JAK2, JAM3, JAZF1, JMJD6, JOSD1, JUN, JUP, KALRN, KAT2A, KAT2B, KAT5, KAT6A,
KCNA1, KCNA3, KCNAB1, KCNE4, KCNH2, KCNIP4, KCNJ11, KCNJ5, KCNJ8, KCNK2, KCNMA1, KCNQ1, KCNQ2, KCNQ3, KCNT1, KDM1A, KDM3A, KDM6B, KDR, KEAP1, KHDRBS1, KHK, KIAA0319, KIF18A, KIF2C,
KIF4A, KISS1, KISS1R, KIT, KITLG, KL, KLC1, KLF1, KLF15, KLF4, KLF6, KLF8, KLK1, KLK3, KLRD1, KLRK1, KMT2A, KMT2C, KMT2D, KNG1, KRAS, KRIT1, KRT14, KRT16, KRT18,
KRT19, KRT5, KRT6A, KRT6B, KRT9, KRTAP24-1, L3MBTL1, LACRT, LAIR1, LALBA, LAMA1, LAMA2, LAMP1, LAMP2, LAMTOR1, LANCL2, LAT, LBP, LBR, LCAT, LCN2, LCP2, LCT, LDB1, LDHA,
LDLR, LEP, LEPR, LGALS1, LGALS2, LGALS3, LGALS8, LHCGR, LIF, LIG4, LILRB1, LIMS1, LIPC, LIPE, LIPG, LITAF, LMAN1, LMLN, LMNA, LMNB2, LNPEP, LOC643387, LOC646506, LOX, LOXL1,
LPA, LPIN2, LPL, LRP1, LRP1B, LRP2, LRP4, LRP5, LRP6, LRRC4, LRRK2, LSAMP, LTA, LTA4H, LTBP1, LTBR, LTC4S, LTF, LUM, LY96, LYPLAL1, MAF, MAF1, MAFB, MAGED1,
MALAT1, MAMDC4, MAML1, MAOA, MAOB, MAP2, MAP2K1, MAP3K11, MAP3K13, MAP3K14, MAP3K4, MAP3K7, MAP3K8, MAP4K4, MAPK1, MAPK14, MAPK3, MAPK8, MAPKAPK5, MAPRE1, MAPT, MASP1, MASP2, MAST2, MASTL,
MBD1, MBL2, MBOAT4, MC1R, MC3R, MC4R, MC5R, MCAM, MCF2L2, MCFD2, MCHR1, MCL1, MCM10, MCPH1, MDM2, MDM4, ME3, MECP2, MED1, MED17, MEF2A, MEF2C, MEFV, MEG3, MEGF10,
MEIS1, MELK, MELTF, MEN1, MEOX2, MERTK, MET, MEX3C, MFGE8, MFN2, MGAT5, MGMT, MGST1, MIA, MICA, MID1, MIF, MIP, MIR1-1, MIR106A, MIR106B, MIR10A, MIR10B, MIR125A, MIR126,
MIR130A, MIR133A1, MIR133B, MIR137, MIR138-2, MIR140, MIR143, MIR145, MIR146A, MIR148A, MIR149, MIR152, MIR155, MIR17, MIR181A2, MIR196A1, MIR196A2, MIR197, MIR200A, MIR200B, MIR200C, MIR206, MIR208A, MIR20A, MIR21,
MIR210, MIR217, MIR22, MIR221, MIR222, MIR223, MIR23A, MIR23B, MIR24-1, MIR25, MIR328, MIR34A, MIR34B, MIR34C, MIR363, MIR451A, MIR488, MIR498, MIR548C, MIR675, MIR9-1, MIR93, MITF, MKI67, MLH1,
MLKL, MLLT3, MLX, MLXIP, MMACHC, MME, MMP1, MMP12, MMP13, MMP14, MMP17, MMP2, MMP26, MMP3, MMP9, MOG, MORC3, MORF4L1, MPC1, MPL, MPO, MRC1, MRE11, MRX82, MS4A1,
MSH2, MSH3, MSH6, MSLN, MSN, MSR1, MSRB1, MST1, MSX1, MT-CYB, MT-ND1, MT-TA, MT1F, MTA1, MTDH, MTERF1, MTHFR, MTNR1A, MTNR1B, MTOR, MTRNR2L1, MTRR, MUC1, MUC16, MUC4,
MUC5AC, MUL1, MUTYH, MX1, MYB, MYC, MYCN, MYD88, MYEOV, MYH6, MYH7, MYLIP, MYLK, MYO6, MYO7A, MYOC, MYOD1, MYT1L, NAA35, NAMPT, NANOG, NASP, NAT1, NAT2, NBEA,
NBN, NCALD, NCAM1, NCF2, NCK1, NCOA1, NCOA3, NCOA4, NCSTN, NDE1, NDEL1, NDP, NDUFS4, NDUFV2, NEB, NEDD8, NEFL, NEGR1, NEK1, NEK7, NELFA, NELFB, NES, NEWENTRY, NF1,
NF2, NFAT5, NFATC1, NFATC2, NFE2L2, NFIA, NFIB, NFIC, NFKB1, NFKB2, NFKBIA, NGF, NGFR, NHEJ1, NIPA1, NIPBL, NKX3-1, NLGN3, NLGN4X, NLRP3, NLRP6, NLRP7, NME1, NME2, NMNAT1,
NMRAL1, NNAT, NOD1, NOD2, NODAL, NOG, NOS1, NOS1AP, NOS2, NOS3, NOTCH1, NOTCH3, NOTCH4, NOX1, NOX4, NOXA1, NPAS3, NPC1, NPFF, NPM1, NPM2, NPM3, NPPB, NPR1, NPR2,
NPR3, NPY, NPY5R, NQO1, NQO2, NR0B1, NR0B2, NR1H2, NR1H3, NR1H4, NR1I2, NR1I3, NR2C1, NR2E3, NR3C1, NR3C2, NR4A1, NR4A2, NR5A1, NR5A2, NRAS, NRG1, NRIP1, NRL, NRXN1,
NSD3, NSMCE2, NT5E, NTF3, NTF4, NTN1, NTRK1, NTRK2, NTRK3, NTSR1, NUCLEOLIN, NUDT9, NUMA1, NUMB, NUP155, NUP214, NUPR1, NXF5, OAZ1, OAZ2, OBSCN, OCRL, ODAM, ODC1, OGG1,
OGT, OLR1, OPRD1, OPRL1, OPRM1, OPTN, ORAI1, ORC3, ORC6, OSBP, OSBPL9, OTUB1, OXT, OXTR, P2RX1, P2RX2, P2RX4, P2RX7, P2RY1, P2RY11, P2RY12, P3H2, PA2G4, PADI2, PADI4,
PAFAH1B1, PAH, PAK1, PAK2, PALB2, PANX1, PANX3, PARD3, PARD6A, PARK7, PARP1, PAX3, PAX5, PAX6, PBRM1, PBX1, PBX2, PCCA, PCK1, PCNA, PCSK1, PCSK9, PCYOX1, PDC, PDCD1,
PDCD5, PDCD6, PDCD6IP, PDE4D, PDE5A, PDE6B, PDGFA, PDGFB, PDGFRA, PDGFRB, PDIA3, PDILT, PDK2, PDLIM5, PDLIM7, PDPK1, PDPN, PDX1, PDYN, PEA15, PECAM1, PECR, PEMT, PER1, PER2,
PER3, PEX1, PEX7, PGAM1, PGF, PGK1, PGK2, PGR, PHACTR1, PHB1, PHGDH, PHKG2, PHLPP1, PHOX2B, PI3, PI4KA, PIAS4, PICALM, PIGM, PIGQ, PIK3CA, PIK3CD, PIK3CG, PIN1, PINK1,
PIP4K2A, PIP5KL1, PITX1, PITX2, PKD2, PKIB, PKIG, PKLR, PKM, PKNOX2, PKP2, PLA2G2A, PLA2G4A, PLA2G5, PLA2G6, PLA2G7, PLAT, PLAU, PLAUR, PLCB1, PLCB3, PLCE1, PLCG1, PLD1, PLD3,
PLEK2, PLG, PLIN1, PLIN3, PLK1, PLK4, PLP1, PLSCR1, PLXNB3, PML, PMM1, PMS1, PMS2, PNKP, PNMT, PNP, PNPLA3, POLG, POLH, POLL, POLM, POLR1A, POLR2A, POLR2B, POLR3A,
POLR3D, PON1, POR, POSTN, POT1, POU5F1, PPARA, PPARD, PPARG, PPARGC1A, PPARGC1B, PPCS, PPIA, PPM1A, PPM1B, PPP1CA, PPP1CB, PPP1R10, PPP1R2, PPP1R9A, PPP1R9B, PPP2CA, PPP5C, PRAME, PRB2,
PRC1, PRDM1, PRDM16, PRDX1, PREX1, PREX2, PRKAA1, PRKAA2, PRKAB1, PRKAB2, PRKACA, PRKAG1, PRKCA, PRKCB, PRKCD, PRKCE, PRKCG, PRKCH, PRKCQ, PRKCZ, PRKD1, PRKDC, PRKG1, PRKN, PRNP,
PROC, PROCR, PRODH, PROKR2, PROM1, PROP1, PROS1, PROX1, PROZ, PRPF31, PRPH, PRSS1, PRTN3, PSCA, PSEN1, PSENEN, PSIP1, PSMD4, PSMD9, PSMG1, PTAFR, PTCH1, PTEN, PTGDS, PTGER3,
PTGIR, PTGIS, PTGS1, PTGS2, PTH, PTHLH, PTK2, PTK2B, PTMA, PTP4A1, PTP4A2, PTP4A3, PTPN1, PTPN11, PTPN12, PTPN2, PTPN22, PTPN3, PTPN6, PTPRC, PTPRD, PTPRE, PTPRN, PTPRZ1, PTS,
PTTG1, PTX3, PUS10, PXDN, PXN, PYCR1, QKI, QPCTL, QRSL1, QSOX1, RAB1A, RAB25, RAB38, RAB5A, RAB5B, RAB7A, RABEP1, RAC1, RAC2, RACK1, RAD50, RAD51, RAD51B, RADIL, RAF1,
RAG1, RAG2, RAI1, RALA, RALBP1, RALGDS, RAN, RANBP9, RAP1A, RAP1GAP, RAPGEF4, RARA, RARRES2, RASD1, RASGRF2, RASGRP3, RASSF1, RB1, RB1CC1, RBAK, RBBP8, RBBP9, RBFOX1, RBL1, RBMX,
RBP3, RBP4, RBPJ, RCAN1, RCAN3, RCC2, RDH12, RDH5, RDX, RECQL4, REL, RELA, REPS2, REST, RET, RETN, REV1, RFX5, RFX6, RGN, RGS20, RGS4, RGS6, RGS9, RHO,
RHOA, RHOB, RHOU, RIGI, RING1, RIT1, RIT2, RNASE1, RNASE3, RNASEL, RNF168, RNF2, RNF20, RNF25, RNF4, RNF40, RNF7, RNF8, RNGTT, RNLS, ROBO1, ROCK1, RORC, RP2, RPA1,
RPE65, RPGR, RPGRIP1, RPL11, RPL35A, RPS17, RPS19, RPS26, RPS6KA6, RPS6KB1, RPSA, RPTOR, RRAS, RTEL1, RTN2, RTN4R, RUNX1, RUNX2, RUNX3, RXFP1, RXFP2, RXRA, RXRB, S100A4, S100A7,
S100A8, S100A9, S100B, SAA1, SAA4, SAG, SALL1, SALL2, SALL3, SALL4, SAMHD1, SAT1, SATB1, SATB2, SCARB1, SCARB2, SCD, SCGB3A1, SCN1A, SCN1B, SCN2A, SCN5A, SCN9A, SCO2, SCOC,
SCX, SCYL2, SDC1, SDC4, SDCBP, SDHA, SDHAF1, SDHAF2, SDHB, SDHC, SDHD, SDK1, SDSL, SEC62, SELE, SELENOF, SELP, SELPLG, SEMA5A, SENP1, SEPTIN5, SERPINA1, SERPINA6, SERPINB3, SERPINC1,
SERPINE1, SERPINE2, SERPINF1, SERPING1, SERPINH1, SET, SETD2, SETD7, SETDB1, SF3B1, SFRP1, SFTPA1, SFTPB, SGSH, SH2B1, SH2B2, SH3RF1, SHBG, SHC1, SHH, SHOX, SI, SIAE, SIAH2, SIGLEC5,
SIGLEC9, SINHCAF, SIRT1, SIRT3, SIRT6, SIX1, SKAP2, SKI, SKIL, SKP1, SKP2, SLBP, SLC10A1, SLC14A1, SLC15A1, SLC16A1, SLC16A4, SLC17A5, SLC18A2, SLC19A3, SLC1A1, SLC1A2, SLC22A3, SLC22A4, SLC22A5,
SLC23A1, SLC25A13, SLC26A3, SLC28A2, SLC29A1, SLC29A2, SLC2A1, SLC2A10, SLC2A4, SLC2A9, SLC30A8, SLC39A1, SLC39A5, SLC39A6, SLC3A1, SLC45A3, SLC5A1, SLC5A2, SLC5A6, SLC6A1, SLC6A15, SLC6A2, SLC6A3, SLC6A4, SLC6A9,
SLC7A5, SLC7A9, SLC8A1, SLC8A2, SLC8A3, SLC9A1, SLC9A3, SLCO1B1, SLCO1B3, SLIT2, SLIT3, SLK, SMAD1, SMAD3, SMAD4, SMAD5, SMAD7, SMARCA4, SMARCB1, SMC1A, SMC2, SMC3, SMC5, SMC6, SMN1,
SMN2, SMO, SMOX, SMPD1, SMURF1, SMYD2, SNAI1, SNAI2, SNAP23, SNAP25, SNCA, SNCAIP, SNCB, SNCG, SNRNP70, SNRPA, SNRPN, SNU13, SNX10, SOAT1, SOCS1, SOCS3, SOD1, SOD2, SOD3,
SON, SORD, SORT1, SOX11, SOX15, SOX2, SOX5, SOX9, SP1, SPARC, SPARCL1, SPDEF, SPG7, SPI1, SPINK1, SPON1, SPOP, SPP1, SPP2, SPPL2A, SPRED1, SPTA1, SPTAN1, SPX, SRC,
SRCAP, SREBF1, SRGN, SRPK1, SRSF1, SRXN1, SRY, SS18, SSRP1, SSTR1, SSTR2, SSTR3, SSTR4, SSTR5, ST13P4, ST8SIA1, STAB1, STAMBP, STAR, STARD4, STARD5, STARD6, STAT1, STAT3, STAT4,
STAT5A, STAT5B, STAT6, STEAP1, STIL, STIM1, STIM2, STING1, STK10, STK11, STK3, STK4, STMN1, STMN3, STRA6, STS, STX2, STXBP5, SUDS3, SULT1A3, SULT1C2, SUMO1, SUOX, SUV39H1, SUV39H2,
SUZ12, SYK, SYN3, SYNGAP1, SYT12, SYT13, TAAR1, TAAR2, TAAR3P, TAAR4P, TAAR5, TAAR6, TAAR7P, TAAR8, TAAR9, TAB2, TAB3, TAC1, TAC3, TACC1, TACC3, TACR1, TACR3, TACSTD2, TAF15,
TAF6L, TAGLN, TANK, TARBP2, TARDBP, TAS2R14, TAS2R38, TAS2R42, TAS2R43, TBC1D22A, TBC1D25, TBC1D3, TBC1D32, TBC1D7, TBK1, TBKBP1, TBP, TBX1, TBX3, TBX5, TBXA2R, TCAP, TCF19, TCF3, TCF4,
TCF7L2, TCIRG1, TCL1A, TCN2, TDG, TDO2, TDP1, TEAD4, TEK, TERC, TERT, TET2, TET3, TF, TFAP2A, TFAP4, TFDP3, TFPI, TFPI2, TFR2, TGFB1, TGFB3, TGFBR1, TGFBR2, TGFBR3,
TGM2, TGS1, TH, THBS1, THRA, THRB, THYN1, TICAM1, TIMP1, TIMP2, TK2, TLE1, TLE3, TLK1, TLN1, TLR1, TLR2, TLR3, TLR4, TLR5, TLR6, TLR7, TLR8, TLR9, TLX3,
TMBIM6, TMEM163, TMEM38B, TMEM43, TMEM70, TMPRSS2, TNF, TNFAIP3, TNFRSF10A, TNFRSF10B, TNFRSF11A, TNFRSF11B, TNFRSF13B, TNFRSF14, TNFRSF18, TNFRSF1A, TNFRSF1B, TNFRSF4, TNFRSF6B, TNFRSF9, TNFSF10, TNFSF11, TNFSF13B, TNFSF15, TNKS,
TNKS2, TNNI3, TNPO1, TNPO2, TNS2, TNXA, TNXB, TOMM22, TOP1, TOP2A, TOP2B, TOPBP1, TOR1A, TP53, TP53AIP1, TP53BP1, TP53BP2, TP53COR1, TP53INP1, TP63, TP73, TPD52, TPH1, TPH2, TPMT,
TPO, TPP1, TRA, TRAF1, TRAF2, TRAF3, TRAF6, TRAPPC1, TRAPPC2, TRAPPC9, TRB, TRD, TREM1, TRG, TRIB1, TRIB2, TRIB3, TRIM25, TRIM33, TRIM5, TRIM63, TRNAU1AP, TRPA1, TRPC1, TRPC4,
TRPM1, TRPM7, TRPM8, TRPV1, TRPV4, TRPV6, TSC2, TSHB, TSHR, TSLP, TSN, TSPAN1, TSPAN7, TSPO, TSPY1, TTC12, TTK, TTN, TTR, TUBA1A, TUBB, TUBB1, TUBB2B, TUBB4B, TWIST1,
TXN, TXNIP, TXNRD1, TYK2, TYMS, TYRO3, U2AF1, UBA5, UBB, UBC, UBD, UBE2D1, UBE3A, UBE4A, UBR1, UCP2, UGP2, UGT1A, UGT1A1, UGT1A10, UGT1A4, UGT1A6, UGT1A7, UGT1A9, UGT2B4,
UGT2B7, ULK1, UMOD, UNC119, UPK3A, UQCC1, UQCRB, UROS, USP1, USP22, USP25, USP4, USP7, USP8, UTRN, VAMP7, VAPA, VAV2, VAV3, VCAM1, VCAN, VCL, VCP, VDR, VEGFA,
VEGFB, VEGFC, VHL, VIP, VIPR1, VKORC1, VPS4A, VPS4B, VTN, VWF, WARS1, WAS, WASF3, WDR1, WDR36, WDR77, WEE1, WFDC2, WFS1, WIF1, WIPI1, WNK1, WNT1, WNT10A, WNT3A,
WNT4, WNT5A, WNT9A, WRAP53, WRN, WSB2, WT1, WWC1, WWOX, WWTR1, XBP1, XIAP, XPA, XPC, XPO1, XPR1, XRCC1, XRCC3, XRCC4, XRCC5, XRCC6, YAP1, YBX1, YWHAB, YWHAQ,
YY1, YY1AP1, ZAP70, ZBTB7A, ZDHHC8, ZDHHC9, ZEB1, ZFHX3, ZFP36, ZFY, ZNF366, ZNF395, ZNF644, ZNF711, ZP2, ZSCAN2, ZWINT
